Organism: Homo sapiens
Source: miEAA, GO Annotations indirect mature

microRNAs (3):
- hsa-miR-17-5p
- hsa-miR-218-5p
- hsa-miR-211-5p

microRNA set: micturition (GO:0060073)
